axonemal basal plate
Rattus norvegicus, Gene Ontology annotations

Part of the axoneme consisting of a highly electron-dense region at the distal end of the ciliary transition zone within the axonemal lumen at which the axonemal central pair of microtubules is connected to the rest of the axonemal structure.

Identifier: GO:0097541
Synonyms: axoneme basal plate
Parent terms: is a cellular anatomical structure; part of axoneme
Aspect: cellular component
Evidence codes: IBA biological aspect of ancestor; ISO sequence orthology

Genes annotated directly (2):
- Ift88 (intraflagellar transport 88): located in, ISO
- Wdpcp (WD repeat containing planar cell polarity effector): is active in, IBA | located in, ISO
